# ZNF491

Organism: Homo sapiens
Source: Enrichr library BioPlex 2017
Set type: proteins that physically interact with the named protein or belong to its complex
Resource: http://bioplex.hms.harvard.edu/

Genes (11):
H2AC21, CST2, IGHA1, CST5, IGHA2, PIGR, ZG16B, MUC7, BPIFA2, JCHAIN, CST4
